Elevated expression in neutrophil (blood cell) (part 2 of 2)
Homo sapiens, Human Protein Atlas

Genes, continued:
- KLHL2 (kelch like family member 2): (immune cell enhanced, 7.2 nTPM)
- ENSG00000289768: (immune cell enriched, 1484.3 nTPM)
- TP53INP2: (immune cell enriched, 2.7 nTPM)
- OASL: (immune cell enhanced, 133.3 nTPM)
- MAP3K2: (immune cell enhanced, 8.3 nTPM)
- MFAP3L: (group enriched, 3.5 nTPM)
- OR7G2: (immune cell enhanced, 1.3 nTPM)
- IFITM2: (immune cell enriched, 23257.9 nTPM)
- CFAP96: (immune cell enhanced, 1.0 nTPM)
- CR1: (group enriched, 15.6 nTPM)
- HORMAD1: (immune cell enhanced, 1.2 nTPM)
- PLPPR2: (immune cell enriched, 71.5 nTPM)
- SLC22A15: (immune cell enhanced, 1.3 nTPM)
- PPP4R1: (immune cell enhanced, 36.2 nTPM)
- SLC31A1: (group enriched, 8.2 nTPM)
- IQSEC1: (immune cell enhanced, 28.6 nTPM)
- COX6B2 (cytochrome c oxidase subunit 6B2): (immune cell enhanced, 1.4 nTPM)
- ABCG1: (group enriched, 36.8 nTPM)
- EPN2: (group enriched, 8.6 nTPM)
- H2BC13: (immune cell enhanced, 4.4 nTPM)
- LHFPL5: (immune cell enhanced, 3.3 nTPM)
- C5AR2 (complement C5a receptor 2): (group enriched, 33.1 nTPM)
- IRAG1: (immune cell enriched, 24.0 nTPM)
- DEFA3: (immune cell enriched, 833.8 nTPM)
- ANGPT1 (angiopoietin 1): (immune cell enriched, 5.8 nTPM)
- SPOPL: (immune cell enhanced, 5.7 nTPM)
- PPP3R1 (protein phosphatase 3 regulatory subunit B, alpha): (immune cell enhanced, 2.7 nTPM)
- FFAR2: (group enriched, 249.8 nTPM)
- MCTP2: (immune cell enhanced, 30.7 nTPM)
- H2BC21: (immune cell enhanced, 58.7 nTPM)
- PPP1R15A: (immune cell enhanced, 335.1 nTPM)
- TEX54: (immune cell enriched, 139.5 nTPM)
- TIMP2: (immune cell enhanced, 13.9 nTPM)
- IL1B: (immune cell enriched, 94.5 nTPM)
- IL1RAP: (group enriched, 95.8 nTPM)
- DGLUCY (D-glutamate cyclase): (immune cell enhanced, 201.5 nTPM)
- C17orf107: (immune cell enriched, 2.9 nTPM)
- ZNF106: (immune cell enhanced, 161.7 nTPM)
- TAS2R40: (immune cell enriched, 2.8 nTPM)
- RPH3A: (group enriched, 2.2 nTPM)
- MBD6: (immune cell enriched, 13.7 nTPM)
- DOK4: (immune cell enhanced, 1.3 nTPM)
- HIP1: (group enriched, 6.8 nTPM)
- SLC26A8: (immune cell enriched, 2.5 nTPM)
- B3GNT5: (immune cell enriched, 5.6 nTPM)
- OGFR: (group enriched, 3.1 nTPM)
- GLUL: (immune cell enhanced, 657.9 nTPM)
- CABYR: (group enriched, 2.0 nTPM)
- CFP (complement factor properdin): (group enriched, 733.0 nTPM)
- SEZ6: (group enriched, 2.0 nTPM)
- SLC36A1: (group enriched, 19.7 nTPM)
- NR4A2: (immune cell enhanced, 6.0 nTPM)
- ATP23 (ATP23 metallopeptidase and ATP synthase assembly factor homolog): (immune cell enriched, 1.6 nTPM)
- HGD: (immune cell enriched, 1.1 nTPM)
- GPD2: (group enriched, 1.1 nTPM)
- TSPAN16: (group enriched, 37.6 nTPM)
- H2BC7: (immune cell enhanced, 4.2 nTPM)
- MEFV: (immune cell enhanced, 7.6 nTPM)
- THEMIS2: (group enriched, 500.4 nTPM)
- CSTA: (group enriched, 246.8 nTPM)
- AZU1 (azurocidin 1): (immune cell enriched, 3.3 nTPM)
- CREG1: (group enriched, 43.8 nTPM)
- SLC16A3 (solute carrier family 16 member 3): (immune cell enhanced, 110.1 nTPM)
- PAK1: (group enriched, 433.6 nTPM)
- DYNC1I1: (immune cell enhanced, 1.4 nTPM)
- GDPD3: (immune cell enhanced, 2.5 nTPM)
- RPS4Y2: (immune cell enriched, 7.4 nTPM)
- EEPD1: (immune cell enhanced, 46.7 nTPM)
- SIPA1L1: (immune cell enhanced, 21.6 nTPM)
- ITM2B: (immune cell enhanced, 4399.8 nTPM)
- CYBRD1: (group enriched, 9.8 nTPM)
- AGO4: (immune cell enhanced, 7.5 nTPM)
- SOX6 (SRY-box transcription factor 6): (immune cell enriched, 2.0 nTPM)
- SYP: (immune cell enhanced, 1.7 nTPM)
- CPPED1 (calcineurin like phosphoesterase domain containing 1): (immune cell enhanced, 676.1 nTPM)
- CNTNAP3C: (immune cell enriched, 31.0 nTPM)
- CASP5: (group enriched, 13.0 nTPM)
- N4BP1 (NEDD4 binding protein 1): (immune cell enriched, 8.5 nTPM)
- SMOX: (group enriched, 3.6 nTPM)
- MNDA: (immune cell enriched, 6034.1 nTPM)
- KY: (group enriched, 2.2 nTPM)
- B3GNT8: (group enriched, 198.3 nTPM)
- CBL (Cbl proto-oncogene): (immune cell enhanced, 8.2 nTPM)
- ENKUR: (immune cell enhanced, 2.7 nTPM)
- IFITM3 (interferon induced transmembrane protein 3): (immune cell enhanced, 2953.0 nTPM)
- DMTN: (group enriched, 1.1 nTPM)
- CFAP45: (group enriched, 2.4 nTPM)
- PELI1 (pellino E3 ubiquitin protein ligase 1): (immune cell enhanced, 77.1 nTPM)
- PI3: (immune cell enriched, 1774.5 nTPM)
- TPST1: (immune cell enhanced, 35.4 nTPM)
- MOSPD2 (motile sperm domain containing 2): (immune cell enhanced, 53.6 nTPM)
- FOSL2: (immune cell enhanced, 36.8 nTPM)
- FCAR: (group enriched, 4.1 nTPM)
- ARL11: (immune cell enhanced, 37.9 nTPM)
- IKBIP (IKBKB interacting protein): (immune cell enhanced, 28.1 nTPM)
- NRXN1: (immune cell enhanced, 1.5 nTPM)
- PGM5: (immune cell enriched, 4.8 nTPM)
- ALPL: (immune cell enriched, 381.2 nTPM)
- ENSG00000288684: (immune cell enhanced, 5.4 nTPM)
- CLEC9A: (group enriched, 7.9 nTPM)
- MAP7D1: (immune cell enhanced, 1.4 nTPM)
- IGSF23: (immune cell enriched, 2.4 nTPM)
- ZNF117: (immune cell enhanced, 1.8 nTPM)
- IGF1R: (immune cell enhanced, 4.3 nTPM)
- ARRDC4: (group enriched, 1.4 nTPM)
- TMEM120A: (immune cell enhanced, 223.9 nTPM)
- STEAP4 (STEAP4 metalloreductase): (immune cell enriched, 161.9 nTPM)
- ARHGAP9: (immune cell enhanced, 392.7 nTPM)
- PFKFB4: (group enriched, 40.6 nTPM)
- DHRS13: (immune cell enriched, 55.5 nTPM)
- ATP6V1B2: (immune cell enhanced, 1134.2 nTPM)
- HPSE (heparanase): (immune cell enhanced, 18.6 nTPM)
- HBA2: (group enriched, 961.9 nTPM)
- GHRL: (group enriched, 25.9 nTPM)
- BCL6-AS1 (BCL6 antisense RNA 1): (immune cell enriched, 10.3 nTPM)
- IL13RA1: (group enriched, 29.0 nTPM)
- NRN1: (group enriched, 2.3 nTPM)
- FYB1: (immune cell enhanced, 1680.2 nTPM)
- OLAH: (immune cell enhanced, 2.6 nTPM)
- CD46: (group enriched, 404.1 nTPM)
- MBOAT2: (group enriched, 4.0 nTPM)
- MME: (immune cell enriched, 139.9 nTPM)
- G0S2: (immune cell enriched, 552.0 nTPM)
- SLC2A14: (immune cell enhanced, 3.3 nTPM)
- MED13L: (immune cell enhanced, 3.6 nTPM)
- SOCS3: (immune cell enhanced, 9.6 nTPM)
- CAPN15: (group enriched, 16.5 nTPM)
- NLGN3: (immune cell enhanced, 1.0 nTPM)
- CCNJL: (group enriched, 12.5 nTPM)
- FGL2: (group enriched, 295.2 nTPM)
- ARHGEF37: (group enriched, 3.1 nTPM)
- TMEM145: (group enriched, 13.6 nTPM)
- FLACC1: (immune cell enhanced, 3.1 nTPM)
- LGALSL: (immune cell enhanced, 1.6 nTPM)
- PPBP: (group enriched, 86.7 nTPM)
- C9orf72: (group enriched, 34.5 nTPM)
- ANPEP: (immune cell enriched, 227.8 nTPM)
- CDK19: (immune cell enhanced, 4.7 nTPM)
- VPS37C: (group enriched, 3.8 nTPM)
- NLRP12: (group enriched, 29.9 nTPM)
- AP5B1: (immune cell enriched, 25.0 nTPM)
- RXRA (retinoid X receptor alpha): (immune cell enhanced, 19.6 nTPM)
- CASS4: (group enriched, 69.1 nTPM)
- FOS: (immune cell enriched, 506.6 nTPM)
- SCLT1: (immune cell enhanced, 66.3 nTPM)
- AVIL: (immune cell enriched, 2.0 nTPM)
- PTGS2: (immune cell enriched, 11.8 nTPM)
- H2BC15: (immune cell enhanced, 16.8 nTPM)
- RPGRIP1: (immune cell enhanced, 8.8 nTPM)
- XKR3: (immune cell enhanced, 1.9 nTPM)
- LMTK1 (lemur tail kinase 1): (immune cell enriched, 2.0 nTPM)
- SLC15A3: (group enriched, 13.4 nTPM)
- CYSTM1: (immune cell enriched, 427.5 nTPM)
- CEP43 (centrosomal protein 43): (immune cell enhanced, 30.8 nTPM)
- LRG1: (immune cell enriched, 285.0 nTPM)
- NFIL3: (group enriched, 27.0 nTPM)
- CLEC7A: (immune cell enhanced, 251.5 nTPM)
- NAV3: (immune cell enhanced, 1.0 nTPM)
- RIN3: (group enriched, 40.4 nTPM)
- RAB33B: (immune cell enhanced, 22.6 nTPM)
- ITPK1: (immune cell enhanced, 43.1 nTPM)
- FRAT1: (group enriched, 10.1 nTPM)
- FGF13: (immune cell enhanced, 3.4 nTPM)
- NUAK2: (immune cell enhanced, 120.7 nTPM)
- PAEP: (group enriched, 1.4 nTPM)
- PLXDC2: (group enriched, 81.8 nTPM)
- DAND5: (immune cell enhanced, 1.3 nTPM)
- TIAM2: (immune cell enhanced, 6.4 nTPM)
- CNTNAP3: (immune cell enriched, 7.4 nTPM)
- SLC8A1: (immune cell enhanced, 39.9 nTPM)
- BRCA1: (group enriched, 10.9 nTPM)
- ANXA3: (immune cell enriched, 208.7 nTPM)
- SEMA4B: (group enriched, 5.2 nTPM)
- FRMD3: (group enriched, 2.5 nTPM)
- S100A8: (group enriched, 53446.0 nTPM)
- SULT1A1: (group enriched, 227.1 nTPM)
- KLHL21: (group enriched, 62.8 nTPM)
- ENSG00000289690: (immune cell enhanced, 4.6 nTPM)
- SOD2: (immune cell enriched, 4504.9 nTPM)
- BEST1: (immune cell enriched, 37.8 nTPM)
- DHRS9: (group enriched, 77.6 nTPM)
- MAPK14: (group enriched, 25.8 nTPM)
- KCNJ16: (immune cell enriched, 1.6 nTPM)
- LINC02218: (immune cell enriched, 8.6 nTPM)
- BCL6: (group enriched, 270.1 nTPM)
- CCDC125: (immune cell enhanced, 11.3 nTPM)
- MEGF9: (immune cell enhanced, 25.2 nTPM)
- SAT1: (group enriched, 1585.1 nTPM)
- MAFF: (group enriched, 8.6 nTPM)
- SBNO2: (immune cell enriched, 2.5 nTPM)
- CYP1A2: (immune cell enhanced, 2.1 nTPM)
- H1-2: (group enriched, 230.5 nTPM)
- CD93: (group enriched, 27.8 nTPM)
- H2AC6: (immune cell enhanced, 1566.8 nTPM)
- KIAA0319: (immune cell enhanced, 1.6 nTPM)
- TG (thyroglobulin): (immune cell enhanced, 1.0 nTPM)
- SLC6A6: (immune cell enriched, 56.9 nTPM)
- MX2: (immune cell enriched, 152.0 nTPM)
- PILRA: (immune cell enhanced, 1664.4 nTPM)
- LIPN: (group enriched, 5.4 nTPM)
- OPLAH: (immune cell enhanced, 1.1 nTPM)
- RAF1: (immune cell enhanced, 150.3 nTPM)
- CSRNP1: (immune cell enhanced, 17.2 nTPM)
- PLAU: (group enriched, 2.1 nTPM)
- H3C13: (immune cell enhanced, 8.9 nTPM)
- NTNG2: (immune cell enriched, 1.1 nTPM)
- RNF175: (immune cell enhanced, 2.4 nTPM)
- MSRB1: (group enriched, 3078.4 nTPM)
- CACNB4: (immune cell enriched, 3.4 nTPM)
- VPS9D1: (immune cell enriched, 18.1 nTPM)
- ABHD12B (abhydrolase domain containing 12B): (group enriched, 2.2 nTPM)
- UBTD1: (immune cell enhanced, 6.7 nTPM)
- CALD1: (immune cell enriched, 1.9 nTPM)
- FCGRT: (immune cell enhanced, 2360.0 nTPM)
- BTNL3: (immune cell enriched, 22.4 nTPM)
- SPACA7: (immune cell enhanced, 1.0 nTPM)
- IFIT2: (immune cell enhanced, 421.4 nTPM)
- ORM2: (immune cell enriched, 13.2 nTPM)
- TMEM272: (immune cell enriched, 40.4 nTPM)
- CPEB4: (immune cell enhanced, 5.7 nTPM)
- OSBPL2: (immune cell enhanced, 94.9 nTPM)
- TREML4 (triggering receptor expressed on myeloid cells like 4): (group enriched, 8.3 nTPM)
- H3-3B: (immune cell enhanced, 21235.8 nTPM)
- TMEM71: (immune cell enhanced, 270.6 nTPM)
- MGAM: (immune cell enriched, 13.5 nTPM)
- KCNJ15: (immune cell enriched, 398.0 nTPM)
- WDFY3: (immune cell enriched, 1.4 nTPM)
- PICALM: (immune cell enhanced, 40.7 nTPM)
- NINJ1: (immune cell enhanced, 1675.7 nTPM)
- RHOQ: (group enriched, 4.9 nTPM)
- TEKT2: (immune cell enriched, 1.2 nTPM)
- SLC6A12: (group enriched, 2.6 nTPM)
- TECPR2: (immune cell enriched, 7.3 nTPM)
- SLC25A44: (immune cell enhanced, 71.4 nTPM)
- MAPRE3: (immune cell enhanced, 3.5 nTPM)
- RGS2: (group enriched, 4390.8 nTPM)
- CFLAR: (immune cell enriched, 394.0 nTPM)
- RGL4: (immune cell enhanced, 519.0 nTPM)
- FOSB: (immune cell enhanced, 4.6 nTPM)
- TP53I11: (immune cell enhanced, 41.4 nTPM)
- ZBED11: (immune cell enhanced, 15.1 nTPM)
- NUMB: (immune cell enhanced, 292.1 nTPM)
- ELAPOR1: (immune cell enriched, 65.7 nTPM)
- SIRPD: (immune cell enhanced, 37.4 nTPM)
- ATOSB: (immune cell enhanced, 16.3 nTPM)
- XPO6: (immune cell enriched, 203.4 nTPM)
- SAP25: (immune cell enhanced, 1.1 nTPM)
- DEFA1: (immune cell enriched, 2665.7 nTPM)
- BAZ1A: (immune cell enhanced, 29.5 nTPM)
- SIRPB1: (immune cell enhanced, 1606.1 nTPM)
- MTHFS: (immune cell enhanced, 129.0 nTPM)
- S100P: (group enriched, 2984.9 nTPM)
- UBE2B: (immune cell enhanced, 312.6 nTPM)
- ZFP36: (immune cell enhanced, 314.8 nTPM)
- SULT1B1 (sulfotransferase family 1B member 1): (group enriched, 32.2 nTPM)
- ID1: (immune cell enriched, 1.1 nTPM)
- SYK: (group enriched, 112.4 nTPM)
- EGR1: (immune cell enhanced, 7.1 nTPM)
- MAP2K6: (group enriched, 46.0 nTPM)
- KIAA0232: (immune cell enhanced, 10.6 nTPM)
- ITPRIP (inositol 1,4,5-trisphosphate receptor interacting protein): (immune cell enhanced, 30.7 nTPM)
- FPR2: (immune cell enriched, 1191.9 nTPM)
- KDM6B: (group enriched, 8.9 nTPM)
- RNF149: (immune cell enriched, 621.0 nTPM)
- ENSG00000280778: (immune cell enriched, 1.8 nTPM)
- AMPD2 (adenosine monophosphate deaminase 2): (group enriched, 61.2 nTPM)
- CXCL6: (immune cell enriched, 10.4 nTPM)
- CBS: (immune cell enriched, 6.5 nTPM)
- CPD: (immune cell enhanced, 25.1 nTPM)
- COTL1: (group enriched, 1764.5 nTPM)
- TYROBP: (immune cell enhanced, 6461.2 nTPM)
- SIGLEC9 (sialic acid binding Ig like lectin 9): (group enriched, 212.9 nTPM)
- H4C2 (H4 clustered histone 2): (immune cell enriched, 47.3 nTPM)
- BRI3: (immune cell enhanced, 43.0 nTPM)
- SEMA4A: (group enriched, 211.4 nTPM)
- STX7 (syntaxin 7): (group enriched, 83.5 nTPM)
- KRT26: (group enriched, 3.4 nTPM)
- NPL: (immune cell enhanced, 440.3 nTPM)
- PLB1: (group enriched, 8.9 nTPM)
- PPP1R18: (group enriched, 170.0 nTPM)
- TLE3: (immune cell enriched, 49.3 nTPM)
- CSF3R: (immune cell enriched, 1924.2 nTPM)
- MACROD2: (group enriched, 3.6 nTPM)
- SPINK8: (group enriched, 1.8 nTPM)
- IFIT1: (immune cell enhanced, 67.0 nTPM)
- PGCKA1: (immune cell enhanced, 8.4 nTPM)
- ACSS3: (group enriched, 2.2 nTPM)
- RTN3: (immune cell enhanced, 1079.4 nTPM)
- CHST11: (group enriched, 15.7 nTPM)
- ZNF552 (zinc finger protein 552): (immune cell enhanced, 25.4 nTPM)
- NBEAL2: (immune cell enriched, 4.4 nTPM)
- CDA: (immune cell enhanced, 1240.3 nTPM)
- GNG10 (G protein subunit gamma 10): (immune cell enriched, 515.3 nTPM)
- STX11: (group enriched, 205.0 nTPM)
- CMTM1: (group enriched, 7.1 nTPM)
- FLOT1: (immune cell enhanced, 314.7 nTPM)
- B4GALT5: (immune cell enhanced, 6.6 nTPM)
- ATP6V1A: (immune cell enhanced, 78.5 nTPM)
- GNAT2: (group enriched, 3.7 nTPM)
- ST6GALNAC2: (immune cell enriched, 47.2 nTPM)
- CDC42EP2: (group enriched, 172.5 nTPM)
- MANSC1: (immune cell enriched, 98.6 nTPM)
- TAFA2: (group enriched, 12.1 nTPM)
- PHACTR1: (immune cell enhanced, 16.1 nTPM)
- RPGR: (immune cell enhanced, 14.8 nTPM)
- MPPE1 (metallophosphoesterase 1): (group enriched, 297.3 nTPM)
- PDE4B: (immune cell enhanced, 89.5 nTPM)
- KIAA0825: (immune cell enriched, 11.8 nTPM)
- MARCKS: (immune cell enhanced, 18.8 nTPM)
- FRAT2: (group enriched, 58.4 nTPM)
- ARHGAP28 (Rho GTPase activating protein 28): (immune cell enriched, 2.9 nTPM)
- ABHD2: (immune cell enhanced, 52.5 nTPM)
- ITGA5: (immune cell enhanced, 89.4 nTPM)
- PROSER3: (immune cell enhanced, 10.2 nTPM)
- IQCE: (immune cell enhanced, 3.8 nTPM)
- CLDN10: (group enriched, 4.1 nTPM)
- ZNF646: (immune cell enhanced, 25.2 nTPM)
- H2BC11: (immune cell enriched, 16.3 nTPM)
- CEP19: (group enriched, 143.9 nTPM)
- ATP6V0B: (immune cell enhanced, 2279.8 nTPM)
- TLR6: (immune cell enriched, 11.4 nTPM)
- LILRA2: (immune cell enhanced, 31.8 nTPM)
- TLR8: (group enriched, 27.6 nTPM)
- KATNBL1: (immune cell enhanced, 127.9 nTPM)
- CATSPERG: (immune cell enhanced, 1.5 nTPM)
- SCNN1A: (immune cell enhanced, 1.5 nTPM)
- CC2D2A: (immune cell enhanced, 4.6 nTPM)
- JMJD1C: (immune cell enhanced, 14.1 nTPM)
- CEACAM8: (group enriched, 1.6 nTPM)
- DPEP3: (group enriched, 6.7 nTPM)
- SHISA4 (shisa family member 4): (group enriched, 9.1 nTPM)
- TSHZ3 (teashirt zinc finger homeobox 3): (immune cell enhanced, 1.9 nTPM)
- ENSG00000255730: (immune cell enhanced, 2.4 nTPM)
- ST3GAL6: (immune cell enhanced, 50.9 nTPM)
- ETV7: (immune cell enhanced, 18.9 nTPM)
- NOTCH2NLA: (group enriched, 42.9 nTPM)
- ARHGAP26: (group enriched, 24.8 nTPM)
- RASGRP4: (immune cell enhanced, 39.5 nTPM)
- BACH1: (immune cell enhanced, 151.1 nTPM)
- LILRB3: (immune cell enhanced, 43.2 nTPM)
- PLEKHM1: (immune cell enhanced, 10.0 nTPM)
- LILRB2: (group enriched, 63.2 nTPM)
- FNDC3B: (immune cell enhanced, 37.9 nTPM)
- SERPING1: (immune cell enhanced, 65.5 nTPM)
- S100Z: (group enriched, 11.9 nTPM)
- ADGRG3: (immune cell enhanced, 170.3 nTPM)
- TLCD2: (group enriched, 1.5 nTPM)
- TACC3: (immune cell enhanced, 91.1 nTPM)
- RAB36 (RAB36, member RAS oncogene family): (immune cell enriched, 11.3 nTPM)
- TNFRSF1A: (immune cell enhanced, 454.7 nTPM)
- MYLK: (immune cell enhanced, 3.5 nTPM)
- SDCBP: (immune cell enhanced, 1915.9 nTPM)
- HCAR2: (immune cell enriched, 177.3 nTPM)
- TMEM130: (immune cell enhanced, 1.3 nTPM)
- MXD1: (immune cell enriched, 498.7 nTPM)
- TREM1: (immune cell enriched, 616.7 nTPM)
- WAS: (immune cell enhanced, 38.4 nTPM)
- SLC49A3: (immune cell enhanced, 1.3 nTPM)
- AP1M2: (immune cell enhanced, 7.7 nTPM)
- NCF1: (group enriched, 2260.8 nTPM)
- ELANE: (group enriched, 12.2 nTPM)
- TM6SF1: (group enriched, 118.7 nTPM)
- GCA (grancalcin): (group enriched, 867.8 nTPM)
- SLC43A2: (immune cell enhanced, 15.7 nTPM)
- LY6K: (immune cell enriched, 1.7 nTPM)
- EVI2B: (immune cell enhanced, 1371.1 nTPM)
- NUP214: (group enriched, 1254.6 nTPM)
- CREBRF: (immune cell enhanced, 22.0 nTPM)
- HYCC2 (hyccin PI4KA lipid kinase complex subunit 2): (immune cell enriched, 25.9 nTPM)
- ULK1: (immune cell enhanced, 4.0 nTPM)
- ARAP3: (group enriched, 2.1 nTPM)
- HLX (H2.0 like homeobox): (immune cell enhanced, 58.0 nTPM)
- TZMP1 (transition zone microprotein 1): (immune cell enhanced, 758.0 nTPM)
- SAMD8: (immune cell enhanced, 19.3 nTPM)
- LTB4R: (immune cell enhanced, 100.8 nTPM)
- PLAUR (plasminogen activator, urokinase receptor): (immune cell enhanced, 1177.3 nTPM)
- MXD3: (immune cell enhanced, 20.5 nTPM)
- MAP7 (microtubule associated protein 7): (immune cell enhanced, 12.2 nTPM)
- AFF2: (group enriched, 1.5 nTPM)
- RAPGEF2: (immune cell enhanced, 2.3 nTPM)
- LOC128462377: (immune cell enriched, 1.3 nTPM)
- JPT1: (immune cell enhanced, 773.7 nTPM)
- HECW2: (immune cell enhanced, 4.8 nTPM)
- TALDO1: (immune cell enhanced, 3741.3 nTPM)
- SVIL: (immune cell enriched, 260.9 nTPM)
- PTPRN2: (immune cell enhanced, 23.7 nTPM)
- C5AR1: (immune cell enhanced, 393.7 nTPM)
- GSTCD: (immune cell enhanced, 5.5 nTPM)
- ITGAX: (immune cell enhanced, 86.3 nTPM)
- H4C16: (immune cell enhanced, 20.7 nTPM)
- PROX2: (immune cell enriched, 10.7 nTPM)
- C2orf80: (immune cell enhanced, 4.2 nTPM)
- NPR3: (immune cell enriched, 3.1 nTPM)
- TUBA8: (group enriched, 5.0 nTPM)
- NAMPT (nicotinamide phosphoribosyltransferase): (immune cell enriched, 281.8 nTPM)
- CCDC146: (immune cell enhanced, 15.5 nTPM)
- CSAD: (immune cell enriched, 16.2 nTPM)
- MED25: (immune cell enhanced, 13.8 nTPM)
- IL17RA: (immune cell enhanced, 15.3 nTPM)
- TREML2: (immune cell enhanced, 33.4 nTPM)
- TNFRSF9: (group enriched, 8.6 nTPM)
- LYST: (immune cell enhanced, 156.2 nTPM)
- FCGR2A: (immune cell enriched, 2531.1 nTPM)
- TSPAN2: (group enriched, 110.4 nTPM)
- FBXL13: (group enriched, 56.7 nTPM)
- RHD: (immune cell enhanced, 6.0 nTPM)
- GRN: (group enriched, 854.4 nTPM)
- FAS: (immune cell enhanced, 101.1 nTPM)
- SORL1: (immune cell enhanced, 126.1 nTPM)
- MIA: (immune cell enriched, 2.7 nTPM)
- SRARP: (immune cell enhanced, 1.6 nTPM)
- HAL: (group enriched, 73.6 nTPM)
- TRANK1: (immune cell enriched, 116.0 nTPM)
- ENSG00000289715: (immune cell enriched, 2.7 nTPM)
- RHOB: (group enriched, 21.6 nTPM)
- FOLR3: (group enriched, 490.4 nTPM)
- HBB: (group enriched, 662.1 nTPM)
- PELI2: (immune cell enhanced, 5.6 nTPM)
- H2AC7: (immune cell enhanced, 18.2 nTPM)
- PPP1R3B: (group enriched, 50.2 nTPM)
- ICAM3: (immune cell enhanced, 1772.8 nTPM)
- TMEM154: (group enriched, 35.9 nTPM)
- DNAJB5: (group enriched, 5.2 nTPM)
- CD177: (immune cell enriched, 8.8 nTPM)
- TNFSF14: (immune cell enhanced, 199.9 nTPM)
- MPZL2 (myelin protein zero like 2): (group enriched, 13.2 nTPM)
- H3-3A: (immune cell enhanced, 4496.2 nTPM)
- TET2: (immune cell enhanced, 55.7 nTPM)
- PTAFR: (group enriched, 749.9 nTPM)
- LILRA6: (group enriched, 8.4 nTPM)
- ENO2: (group enriched, 7.0 nTPM)
- RRP12: (immune cell enhanced, 26.8 nTPM)
- SLC25A37: (immune cell enriched, 58.3 nTPM)
- NAT8B: (immune cell enhanced, 1.1 nTPM)
- IQANK1: (immune cell enhanced, 1.4 nTPM)
- INAFM1 (InaF motif containing 1): (immune cell enhanced, 58.9 nTPM)
- DAPK2: (group enriched, 39.2 nTPM)
- KLLN: (immune cell enhanced, 2.5 nTPM)
- SLC22A4: (immune cell enriched, 36.3 nTPM)
- H2BC18: (immune cell enriched, 45.4 nTPM)
- CLCN4: (group enriched, 2.2 nTPM)
- HEY1: (immune cell enriched, 6.9 nTPM)
- IMPDH1: (group enriched, 198.3 nTPM)
- SEPTIN5: (group enriched, 5.8 nTPM)
- FBXL5: (immune cell enhanced, 409.3 nTPM)
- NKX3-1 (NK3 homeobox 1): (group enriched, 51.7 nTPM)
- LITAF (lipopolysaccharide induced TNF factor): (immune cell enriched, 2587.2 nTPM)
- CXCL1: (immune cell enriched, 47.5 nTPM)
- GLT1D1: (immune cell enriched, 36.5 nTPM)
- PPP1R12B: (immune cell enriched, 16.0 nTPM)
- ZBTB18: (immune cell enhanced, 3.4 nTPM)
- DENND3: (immune cell enhanced, 40.5 nTPM)
- ATG2A (autophagy related 2A): (immune cell enriched, 17.0 nTPM)
- RBM47: (immune cell enhanced, 136.7 nTPM)
- APOLTP: (immune cell enriched, 3.5 nTPM)
- TYMP: (group enriched, 115.9 nTPM)
- ZNF713: (immune cell enhanced, 2.8 nTPM)
- RNF19B: (immune cell enhanced, 16.9 nTPM)
- MYADM: (immune cell enhanced, 208.2 nTPM)
- S100A12: (group enriched, 1795.5 nTPM)
- SH2D4A: (immune cell enhanced, 1.8 nTPM)
- GNA11: (immune cell enhanced, 5.1 nTPM)
- CLEC4E: (group enriched, 451.9 nTPM)
- FAM114A1: (group enriched, 2.4 nTPM)
- NATD1: (immune cell enhanced, 5.2 nTPM)
- CMIP (c-Maf inducing protein): (immune cell enhanced, 2.4 nTPM)
- RFX2: (immune cell enriched, 23.7 nTPM)
- BATF2: (group enriched, 7.4 nTPM)
- PDLIM7: (group enriched, 440.6 nTPM)
- IL1R1 (interleukin 1 receptor type 1): (immune cell enhanced, 1.1 nTPM)
- UBE2D1: (immune cell enhanced, 112.7 nTPM)
- TMEM121B: (immune cell enhanced, 1.7 nTPM)
- RIGI: (immune cell enhanced, 1.3 nTPM)
- DNAAF1: (immune cell enhanced, 2.0 nTPM)
- MYL9: (immune cell enhanced, 1.9 nTPM)
- SPP1 (secreted phosphoprotein 1): (immune cell enriched, 26.6 nTPM)
- RARA: (immune cell enhanced, 52.8 nTPM)
- ZFYVE16: (immune cell enhanced, 21.4 nTPM)
- IL1R2: (immune cell enriched, 378.7 nTPM)
- HOXA3: (immune cell enhanced, 1.0 nTPM)
- RNF130: (group enriched, 893.5 nTPM)
- CCPG1 (cell cycle progression 1): (immune cell enhanced, 298.2 nTPM)
- RSBN1L: (immune cell enhanced, 54.6 nTPM)
- UGT1A1: (immune cell enhanced, 1.4 nTPM)
- ADGRE3: (group enriched, 491.6 nTPM)
- CDH2: (group enriched, 1.3 nTPM)
- LOC128071547: (immune cell enhanced, 23.4 nTPM)
- TNRC18: (immune cell enhanced, 20.7 nTPM)
- SPARC (secreted protein acidic and cysteine rich): (group enriched, 24.5 nTPM)
- RSAD2 (radical S-adenosyl methionine domain containing 2): (group enriched, 25.2 nTPM)
- STK40 (serine/threonine kinase 40): (immune cell enhanced, 25.3 nTPM)
- TNFSF10 (TNF superfamily member 10): (group enriched, 257.9 nTPM)
- IMPA2 (inositol monophosphatase 2): (immune cell enhanced, 31.5 nTPM)
- FCGR2C: (immune cell enhanced, 7.4 nTPM)
- TRIB1: (group enriched, 4.7 nTPM)
- BMX: (immune cell enriched, 7.6 nTPM)
- RALBP1: (immune cell enriched, 196.5 nTPM)
- KCNK7: (group enriched, 1.5 nTPM)
- ENSG00000288681: (immune cell enhanced, 488.7 nTPM)
- ZFP36L1: (immune cell enriched, 2922.0 nTPM)
- IPMK: (immune cell enhanced, 3.0 nTPM)
- DDIT3: (immune cell enhanced, 170.5 nTPM)
- TNFAIP6 (TNF alpha induced protein 6): (immune cell enriched, 183.6 nTPM)
- ASF1B: (immune cell enriched, 60.3 nTPM)
- ISL2: (immune cell enhanced, 9.5 nTPM)
- SHOC1: (immune cell enriched, 1.3 nTPM)
- EXOC6: (immune cell enhanced, 30.7 nTPM)
- PRTN3: (immune cell enriched, 2.0 nTPM)
- ASAP1: (immune cell enhanced, 11.7 nTPM)
- TUBA1A (tubulin alpha 1a): (immune cell enhanced, 1667.7 nTPM)
- MAGIX: (immune cell enhanced, 4.2 nTPM)
